Disease: polycythemia
Species: Caenorhabditis elegans
Database: Alliance of Genome Resources disease annotations
Description: A bone marrow disease characterized by an increased number of red blood cells in the bloodstream resulting in thicker blood and reduced blood flow.
Identifier: DOID:8432
Synonyms: erythrocythemia; erythrocytoses; Erythrocytosis; polycythemias
Parent terms: is a bone marrow disease; is a hematopoietic system disease
Child terms with annotated genes: hypermanganesemia with dystonia 1 (1); primary polycythemia (15)
Evidence codes: IEA electronic annotation

Associated genes (8):
- elt-2 (Transcription factor elt-2): marker via orthology, IEA based on Gata1 (Rno)
- egl-9 (Hypoxia-inducible factor prolyl hydroxylase): implicated via orthology, IEA based on EGLN1 (Hsa)
- glb-14 (Globin domain-containing protein): implicated via orthology, IEA based on HBB (Hsa)
- hif-1 (Hypoxia-inducible factor 1;PAS domain-containing protein): implicated via orthology, IEA based on EPAS1 (Hsa)
- acn-1 (Inactive angiotensin-converting enzyme-related protein): implicated via orthology, IEA based on ACE (Hsa)
- srp-2 (Serpin domain-containing protein): marker via orthology, IEA based on Serpine1 (Rno)
- vhl-1 (von Hippel-Lindau tumor suppressor homolog): implicated via orthology, IEA based on VHL (Hsa)
- glb-34 (Globin domain-containing protein): implicated via orthology, IEA based on HBB (Hsa)

Further genes annotated to more specific terms (11):
- cdf-1 (Cation diffusion facilitator family protein 1;Zinc transporter 1)
- ced-9 (Apoptosis regulator ced-9)
- gsr-1 (Glutathione reductase, mitochondrial)
- gst-10 (Glutathione S-transferase P 10;glutathione transferase)
- gst-23 (Glutathione S-transferase)
- scav-1 (SCAVenger receptor (CD36 family) related)
- scav-2 (SCAVenger receptor (CD36 family) related)
- scav-3 (Sensory neuron membrane protein 2)
- scav-4 (SCAVenger receptor (CD36 family) related)
- scav-5 (SCAVenger receptor (CD36 family) related)
- scav-6 (SCAVenger receptor (CD36 family) related)
